Organism: Mus musculus
Source: Mouse Genome Informatics, Mammalian Phenotype annotations of single-gene genotypes

Genes whose perturbation gives this phenotype (28):
- Btd (biotinidase): Btd<tm1Bwol>/Btd<tm1Bwol> PMID:21051254
- Chat (choline O-acetyltransferase): Chat/Slc18a3<tm1.1Vpra>/Chat/Slc18a3<tm1.1Vpra> PMID:19635813
- Del(7Ube3a-Snrpn)1Alb: Del(7Ube3a-Snrpn)1Alb/+ PMID:10400982
- Elp2 (elongator acetyltransferase complex subunit 2): Elp2<em2Bjw>/Elp2<em2Bjw> PMID:33976153; Elp2<em2Bjw>/Elp2<em3Bjw> PMID:33976153
- Gatm (glycine amidinotransferase (L-arginine:glycine amidinotransferase)): Gatm<tm1.1Isb>/Gatm<tm1.1Isb> PMID:23026748
- Htr2c (5-hydroxytryptamine (serotonin) receptor 2C): Htr2c<tm1.1Eme>/Y PMID:20394819
- Kcnj6 (potassium inwardly-rectifying channel, subfamily J, member 6): Kcnj6<wv>/Kcnj6<wv> PMID:8081012
- Mybpc2 (myosin binding protein C, fast-type): Mybpc2<tm1Ssad>/Mybpc2<tm1Ssad> PMID:33888578
- Ndn (necdin, MAGE family member): Ndn<tm1Stw>/Ndn<+> PMID:10508517; Ndn<tm2Stw>/Ndn<+> PMID:10508517
- Ndufs4 (NADH:ubiquinone oxidoreductase core subunit S4): Ndufs4<tm1.1Rpa>/Ndufs4<tm1.1Rpa> PMID:22653057
- Nr2f1 (nuclear receptor subfamily 2, group F, member 1): Nr2f1<tm1Mjts>/Nr2f1<+> PMID:31600777
- Olig2 (oligodendrocyte transcription factor 2): Olig2<tm1(cre/Esr1*)Htak>/Olig2<tm1(cre/Esr1*)Htak> PMID:12121626
- Pex13 (peroxisomal biogenesis factor 13): Pex13<tm1.1Crne>/Pex13<tm1.1Crne> PMID:12897163
- Plod1 (procollagen-lysine, 2-oxoglutarate 5-dioxygenase 1): Plod1<tm1Soin>/Plod1<tm1Soin> PMID:17197443
- Pmm2 (phosphomannomutase 2): Pmm2<tm1.1Jins>/Pmm2<tm2.1Jins> PMID:27053713
- Prepl (prolyl endopeptidase-like): Prepl<tm1.2Sagh>/Prepl<tm1.2Sagh> PMID:24586561
- Ptchd1 (patched domain containing 1): Ptchd1<tm2.2Gfng>/Y PMID:27007844
- Ptgs1 (prostaglandin-endoperoxide synthase 1): Ptgs1<tm1Unc>/Ptgs1<tm1Unc> PMID:19056763
- Slc18a3 (solute carrier family 18 (vesicular monoamine), member 3): Chat/Slc18a3<tm1.1Vpra>/Chat/Slc18a3<tm1.1Vpra> PMID:19635813
- Slc6a8 (solute carrier family 6 (neurotransmitter transporter, creatine), member 8): Slc6a8<tm1e(KOMP)Wtsi>/Y PMID:30013483
- Slc6a9 (solute carrier family 6 (neurotransmitter transporter, glycine), member 9): Slc6a9<tm1Betz>/Slc6a9<tm1Betz> PMID:14622582
- Slc7a7 (solute carrier family 7 (cationic amino acid transporter, y+ system), member 7): Slc7a7<Gt(OST41878)Lex>/Slc7a7<Gt(OST41878)Lex> PMID:17376816
- Sod2 (superoxide dismutase 2, mitochondrial): Sod2<tm1Cje>/Sod2<tm1Cje> PMID:7493016
- Strada (STE20-related kinase adaptor alpha): Strada<em1Pbcr>/Strada<em1Pbcr> PMID:32457579
- Taok1 (TAO kinase 1): Taok1<em1Bcgen>/Taok1<+> PMID:37656623
- Vapb (vesicle-associated membrane protein, associated protein B and C): Vapb<tm1.2Ics>/Vapb<tm1.2Ics> PMID:23446633
- Zdhhc9 (zinc finger, DHHC domain containing 9): Zdhhc9<tm1Lex>/Y PMID:29944857
- Zic1 (zinc finger protein of the cerebellum 1): Zic1<tm1Jaru>/Zic1<+> PMID:11699604

Phenotype: hypotonia
decreased muscle tension resulting in limpness of the muscles in the resting state, not to be confused with weakness
Identifier: MP:0004144
Synonyms: hypotonicity; hypotonus
Parent terms: is a abnormal muscle tone
